Gene list: WM983B
Species: Homo sapiens
Database: Harmonizome dataset DepMap CRISPR Gene Dependency
Description: Melanoma cell line (Cancer Dependency Map)
Link: https://depmap.org/portal/cell_line/ACH-000765
Set type: cell line
Association: gene-cell line associations by sensitivity of cell line to gene knockdown
Measurement: relative cell proliferation

Genes (393):
GPR3, APOL5, ANKRD33, FAP, PEA15, PNPLA1, IGSF11, DCST1, CDC42EP4, CACNG1, CRTC3, TIMP1, GMFG, SYPL2, GALNT7, RFLNA, HOXD3, CRTAP, ERN2, NAALADL1, DUSP4, PRELID3A, AQP2, BLZF1, PYGM,
PCED1B, KCNC4, AHR, C11orf87, ESYT3, UBQLN1, AGXT, ZNF821, ACKR3, HRH2, GPR37, C1orf74, CCDC184, AFM, INSRR, ZNF512B, PCOLCE2, PRR5L, ATP6V0A4, MMP19, LIMK1, SDK2, XCR1, EMID1, SSTR2,
MKS1, CALHM3, NLRP6, NPFFR1, BRAF, SELP, PCDHGA9, BCKDHA, OR6N1, LIPE, SEC14L6, CDH24, TCL1A, C1QA, CATSPER1, ACE, CAPN13, TMEM201, IFT27, C19orf38, MAPKBP1, QNG1, DNAJC13, INPP5K, RGS3,
ARHGEF1, RDH16, OR4K17, NXPE3, PHC1, TMEM39B, OVGP1, SLC5A1, KRTAP19-4, GGACT, HS6ST2, ADAMTS17, PDCD1, NKX1-2, UNC119B, G3BP1, CCDC87, ARNT, RASGEF1C, INKA2, SOX10, KIAA0232, CBLN4, MICALL1, CABP7,
TGFB1I1, KRT4, OR1E1, AIP, CYB561, TGFB3, SORBS3, NOX4, CSF1, SLC22A8, S100A12, MAPK1, PTN, SDR9C7, MUS81, FAM117A, TBX22, WNT2B, HMOX1, FBXO10, NRL, MSGN1, TMEM132A, LRRC10B, CACNG4,
GCM2, TOM1L1, ATG2A, RAC3, ASTN1, KCNK4, FSCN2, HPSE, SMUG1, MTMR6, OR4D2, CDC14B, GRIA1, OR4D1, TOMM5, TMEM86A, OAS1, EPS8L3, H4C16, SPTB, KCNA10, TEX2, ADRA1B, CDR2L, TSPAN5,
QTGAL, CGN, IRX1, YIF1A, GPRC5C, JPH4, ATF1, CSMD2, FAXC, NOTCH2, PPM1G, GUCY2C, ORAI2, CELF4, CDKN1A, ZCCHC3, ITGA10, PLVAP, FBXO42, YPEL4, HSD3B1, NOD1, CRTC2, CST9L, OR6B1,
TPM4, FNDC11, GALR3, CUX2, PCDH11X, HENMT1, BIN1, CASQ1, KRT86, TAMALIN, AP5B1, EPN3, PSD2, CPT1A, OR5AU1, MIGA2, CLEC4M, AMIGO1, RAB33A, OLFML3, PLCL1, TENM4, PMVK, ZG16B, PDGFRL,
SYNGR4, EME1, DLGAP2, SPATC1, KYAT1, NAA40, PHF24, CFAP92, HLF, C2CD5, ZNF506, OR4C13, MAPRE3, CARHSP1, BMPER, PITPNM1, PI15, LRATD1, DCDC2B, ATP4B, ABCA4, LAT, NXN, GRM2, MOGAT2,
ASB10, ZNF750, EPHA8, LIX1, TCHHL1, CCDC85B, ZEB2, C22orf23, SMG8, NR6A1, ADRA2C, CCDC6, CTSH, CMKLR1, MAMDC2, DUSP10, ANKRD39, NTRK1, PPP6R3, PRAF2, TDRD6, LRFN4, PCDHGC5, VWC2, SULF1,
UBN2, AVPI1, VSNL1, SLC12A5, FLNB, CACNB3, C12orf56, SLC8A2, SELENOH, PXDNL, FOXRED2, PEMT, FAM3D, SLC7A14, SEPTIN4, PCTP, RAP1GAP, LYPD3, HES5, ITPR3, ALDH1L1, TLX3, FCRL3, PRR14, PTPRZ1,
ANXA9, MECR, NOVA1, HOXD9, RCOR2, MST1R, NAT16, DYRK1B, ADA2, CANX, PRPSAP1, LTBP2, REC8, DRD1, INVS, CIMIP2B, FASN, MPIG6B, CCDC71, MTMR4, CDA, WFDC1, TMPRSS9, NXPH3, RAB13,
PRKACG, ASPA, SOX9, S100A13, C1RL, SCTR, SRSF4, MPZL1, SHMT1, ATF6B, GRM3, TESK1, PPHLN1, WNT9B, CC2D2A, CLEC2L, FOLH1, HNRNPUL2, MPO, PTCH2, ATOH1, IL23A, NPB, SLC39A4, POU6F2,
GJA3, ARF6, ISOC2, CIART, PIM3, CYB5B, LRCH3, NRXN2, FFAR2, GDPD5, CALCOCO1, TMEM8B, LYPLA1, AKAP12, STK36, NAA11, CIDEB, STT3A, KCNIP1, DRC3, GYS2, TUBA1A, CAMK2A, SLC25A29, ART4,
ASF1B, CXCL13, SREBF1, PTRHD1, GLMN, MIEF2, PKN3, SLC6A2, SGPP2, AKAP1, COMMD2, PSENEN, C19orf25, SCNN1D, SPRING1, PPP1R14A, TIPRL, SP2, GTF2H5, AGAP2, MTFR2, FRMPD1, IER3IP1, C17orf58, SP6,
EHD3, DGUOK, MKRN1, SULT2B1, ANO1, APOL1, HEXA, MYEF2, STAC3, TAC1, IREB2, CPEB1, DENND2D, BCL2L14, CDCA4, CLIC3, CSAD, PCDHGA11
